JRK (Jrk helix-turn-helix protein)
Homo sapiens, ChEA3 tissue library, all tissues

Content: genes co-expressed with the factor in samples of this tissue

Co-expressed genes (299):
RPTOR, NEURL4, ZBTB45P1, WASH5P, PCBP2, AKR7A2P1, POLE, SRCAP, NUMA1, RBM15, TYRO3P, DDX11, CICP14, ZBTB45P2, MAZ, URB1, CSPG4P11, GCN1, AGO2, PDPK2P, BRD9, TRRAP, BRD2, HCFC1, NUTM2G,
ZFP41, CSPG4P10, MYC, YTHDF3, NBPF1, MCM3AP, RP11-403I13.4, OR2C3, EEF1D, PDPR, MPRIP, PRRC2A, RP11-23J9.7, AC131097.4, CAD, TSSK5P, PPP1R9B, PRRC2B, RP11-123K3.4, DIDO1, SRRM2, TICRR, INCENP, CPSF1, SCRIB,
ACIN1, CCDC85C, ENPP7P4, RP11-343C2.9, TONSL, VPS11, MROH1, RP11-382B18.5, AC027682.1, MICAL3, NUP210, ANKLE2, ZNF316, ILF3, EP400, CTD-2547E10.6, SYMPK, MYO19, TRIOBP, RP11-885B4.2, SZT2, SMG5, FBXL19, RP11-106M3.2, RAI1,
DHX37, MTA1, CLPTM1L, EIF3B, SF3B3, UPF1, ALX3, RP11-822E23.6, INTS1, CUL9, MTCL1, MYBBP1A, DUXAP9, NSD2, UBR4, TAF1, RP11-141C7.5, NPLOC4, RP11-958N24.1, SPTLC1P1, INPPL1, BLTP2, HUWE1, PRR12, ZNF646,
SNRNP200, ZSWIM8, INTS3, LDC1P, ASXL1, TFAP2A, HNRNPU, AC093724.2, PIEZO1, FUS, CTC-281F24.5, TRMU, WDR81, PKD1P1, LMOD1, OR10R2, SNAPC4, ATXN2L, SETD1A, BAHD1, U2AF2, RP5-937E21.8, KMT2D, KDM5C, STRIP1,
FKBP4, MTCL2, CHD4, XX-FW81066F1.2, RP11-216M21.1, POLR1A, SBF1, POLDIP2, NOP9, ANKRD52, KMT2B, PPRC1, WDR90, CCNF, MDC1, NUTM2D, AC068279.3, WDR62, ENOSF1, ZC3H7B, SMG1, SMAD6, POLG, SEC16A, HAPSTR1,
AP000925.2, AKT1, EHMT1, PRPF8, GIGYF1, TRIM56, LIMD1, NSD1, PTBP1, RP11-250H24.2, AF011889.5, TNPO2, PLCG1, TRIO, POM121, SMARCA4, UBTF, ZNF687, SLC4A2, PDXDC1, VARS1, GFOD3P, E2F4, KHSRP, AC004381.8,
LRRC14, TRIM11, CLSTN2, WFIKKN2, PCNX3, DAZAP1, GTF2I, OPLAH, NFATC3, LENG8, CCAR2, CSPG4P13, HNRNPL, DDX39B, CLUH, BEND3P3, NCOR2, CSNK1G1, ESPL1, DNM1P51, PDCD11, PDPK1, TAOK2, MAVS, NR2C2,
ZNF831, MKI67, BX004987.1, PABPC4, RP11-1221G12.2, HNRNPUL1, ANTXRLP1, ANKRD62P1, TNRC18, FOXK1, LMNB2, CD99P1, AL589743.1, FAM91A1, SNX18P2, TRIM28, GATAD2A, BMS1P3, ZBTB12, PRKDC, GSE1, CDK12, EIF4G1, EEF2, CHFR,
DGCR8, NUTM2A, RHOBTB2, ARHGAP11B, GOLGA8M, TCOF1, RP11-402P6.9, CIC, ZMIZ2, AKT2, BMS1P7, RBM14, SERTM2, CARHSP1, CDK3, AC243587.1, HMGN2P5, GEMIN4, CREBZF, ANAPC2, GALNT2, HTT, CABIN1, SMARCD1, SCAMP1,
SPECC1L, RCC2, CECR7, LONP1, SMPD4, NOP14, KIFC1, TCF20, PZP, ATXN3, SH3BP5L, CAPN15, URB2, MAT2A, CHD3, SMURF1, KIZ, PRPF19, HERC2, WDR4, PPP2R2D, MDN1, GTF3C1, TBC1D2B, POLR2J3,
CPSF7, LARP1, GAPDHS, MTOR, MAN2C1, RCC1, PLEC, RANGAP1, RP11-248C1.3, PURB, DEFB109D, TRBV11-1, LMNB1, DUS1L, USP19, FIGNL2, ERVW-1, RCC1L, POM121C, C1QTNF3-AMACR, NCAPD2, RP11-1223D19.2, SEPTIN9, DNM2
